Intraflagellar transport complexes (IFT)
Drosophila melanogaster, FlyBase gene groups

Identifier: FBgg0000046
Parent terms: subgroup of Intracellular transport coat, scaffold and adaptor proteins (ITCSAP)
Child terms with annotated genes: Intraflagellar transport subcomplex-a (IFT-A) (5); Intraflagellar transport subcomplex-b (IFT-B) (11); Bbsome (BBS) (7)

Intraflagellar transport subcomplex-a (IFT-A) (5):
- rempA (reduced mechanoreceptor potential A)
- IFT43 (Intraflagellar transport 43)
- Oseg6 (Outer segment 6)
- Oseg4 (Outer segment 4)
- Oseg1 (Outer segment 1)

Intraflagellar transport subcomplex-b (IFT-B) (11):
Cluap1 IFT20 IFT46 IFT52 IFT54 IFT57 nompB Oseg2 Oseg5 Ttc26 Ttc30

Bbsome (BBS) (7):
BBS4, BBS9, Arl6, BBIP1, BBS5, BBS1, BBS8
